Transcription factor: MTERF1 (mitochondrial transcription termination factor 1)
Species: Homo sapiens
Database: ChEA3 tissue library, colon
Content: genes co-expressed with the factor in samples of this tissue

Co-expressed genes (300):
METTL15, RP11-849H4.2, SUGT1, SLC38A6, TBCK, LINS1, L3HYPDH, GPATCH2L, TSLIG1, GANC, ST3GAL6, ORC3, ZNF226, TAMM41, CDKAL1, TMLHE, SYNJ2BP-COX16, FSAF1, MTHFD2L, COPS5, SLC25A53, PSTK, MRPL46, ZNF507, ZNF649,
RBM48, LLPH, OXNAD1, CCDC7, MFSD8, EFCAB11, TMEM69, STPG1, TTC33, DR1, DNM3, EMC4, GTF2E1, PPP1R2, SPRYD4, RP4-613B23.5, TRMT11, INTS4, EXOSC3, CCNT2, POU2F1, SFXN5, CDADC1, ZFP64, CAAP1,
ZNHIT6, ETFRF1, ZSWIM1, DDX20, AC241585.1, ANAPC10, NDUFC2-KCTD14, ASCC1, ERCC8, PIBF1, ATP5PF, MTRR, C12orf43, BBS1, DFFB, SLC44A3-AS1, RPS27L, ALG9, ECD, NPHP3-ACAD11, RP11-77K12.1, DCAF6, MPV17, TTLL4, ANKMY1,
SPRTN, TBC1D31, TMSB4XP4, RP11-244H3.4, FRG1HP, RNPC3, TMED5, PEDS1, RPL23AP82, CAMTA1, NAA16, PCTP, ATF1, RP11-286N22.8, NDUFA7, ZNF767P, RAD51B, ZNF577, BOLA3, ELP4, ZNG1F, ZNF606, HERC2P4, STAM2, ABCC11,
SPA17, MANSC1, NBR2, HACE1, SDHAF4, TENT2, RPH3AL, WDFY2, OTUB1, AP3S2, C1orf210, ST7L, TUBGCP5, DNAJC15, PEX14, TRIP4, PLPBP, RBKS, GATB, SUPT3H, RP11-561C5.4, CCDC159, RP11-20I23.3, GCFC2, PRPF18,
PTPDC1, BTD, UBE2L5, NSRP1, TMEM143, ZNF586, PIAS1, ANG, ZBTB45P1, PDCL3, GPHRA, SRP54-AS1, PPIL6, POP4, MTLN, STX17, RSBN1L, GALT, ISCA1, ZNF687, ADGRF3, CTC-487M23.8, POMK, PIN1, ABHD13,
POLR2I, CMC1, ZBTB45, NUDT16L2P, RP11-255H23.2, PIGL, AC011513.3, COA4, C14orf119, FERRY3, MED7, C1orf52, TRMT2B, IMMP1L, ATP23, PIN4, SDCCAG8, AC004980.7, HYKK, ZNF576, OGFOD1, TTC5, GSS, PKN2, AL358852.1,
PMS2P1, ARL6IP6, ZNF346, GPN1, METTL14, RP11-497H16.7, MCTS1, AC009237.8, COX6C, DET1, GPATCH2, SLC29A3, OST4, TTLL5, MMACHC, PRSS3, C14orf93, DTNBP1, CCDC18, NR2C1, SGK3, DCUN1D1, IAH1, OARD1, ZNF232,
CPT2, OSGEPL1, STX8, GARIN5A, PDSS2, TMEM60, METTL2A, DDX12P, DNAJC24, HAUS2, ATAT1, COMMD7, AUP1, IQSEC2, METAP1, NDUFA12, SMIM19, CHMP6, RNF5, PSMD10, DHX35, RP11-80H5.5, LIPT1, NDUFAF6, RP11-196G11.1,
RBIS, ELF2, ZCCHC10, ALG6, TTC14, SARNP, TMEM134, MPLKIP, BET1, FARS2, ELOC, DPY19L2P3, PEX16, INHCAP, PRORP, NVL, CIDECP1, PIGF, SOX30, CDPF1, BFAR, NDUFA3, MORN1, AK9, LONRF3,
COMMD10, RP11-371E8.4, GJB7, TMEM138, CHCHD5, TCHP, ZNF682, ZNF321P, CISD1, ARB2A, RP11-475E11.9, ZNG1C, ZP3, CWC22, RP11-26J3.4, CCL15-CCL14, ARMCX4, METTL5, COX20, CACUL1, BLOC1S4, C19orf53, LRRC24, ZNF691, MCEE,
ARL17B, HAUS3, SLC35E2A, C10orf95, MIX23, DYNLRB1, ISCA2, NOL7, CDH8, RP11-1134I14.2, STAMBPL1, RNF146, PTGES3L, AC104532.2, DOP1A, COG1, DCAKD, UBE2L3, RNF14, MARCHF3, TIGD2, APBA3, LXN, TMEM230, RP5-874C20.8
